Organism: Schizosaccharomyces pombe
Source: Gene Ontology annotations
Aspect: biological process
Evidence codes: IBA biological aspect of ancestor; IEA electronic annotation

Genes annotated directly (3):
- knh1 (KRE9-like protein): involved in, IEA; IBA
- ghs2 (glucosidase): involved in, IBA
- SPOM_SPAC23H3.11C (glucosidase): involved in, IBA

GO term: (1->6)-beta-D-glucan biosynthetic process
The chemical reactions and pathways resulting in the formation of (1->6)-beta-D-glucans.
Identifier: GO:0006078
Synonyms: 1,6-beta-glucan anabolism; 1,6-beta-glucan biosynthesis; 1,6-beta-glucan biosynthetic process; 1,6-beta-glucan formation; 1,6-beta-glucan synthesis; beta-1,6 glucan anabolism
Parent terms: is a (1->6)-beta-D-glucan metabolic process; is a beta-glucan biosynthetic process
